# homophilic cell adhesion via plasma membrane adhesion molecules

Organism: Mus musculus
Source: miEAA, miRPathDB GO Biological process mature

microRNAs (2):
mmu-miR-1904, mmu-miR-544-3p
